Kinase: CSNK1A1L (casein kinase 1 alpha 1 like)
Species: Homo sapiens
Database: KEA3, STRING library
Content: functional partners from STRING

Associated proteins (595):
SLC2A13, TPR, CFAP44, CKAP5, POLR2A, IFNA13, ARF5, TNFRSF1B, PIAS2, CMBL, ABHD11, PPP2CA, IHH, CDK6, SFRP1, RGS6, SEC31A, GRAMD4, PNMA3, GNB1, NCOA2, PATL2, RPS6KL1, GRK3, KANSL3,
MAPKAPK3, H3-5, RPS27A, MAP2K6, PKD1L3, PPM1B, EIF4E, PPIAL4A, CDK7, PER3, H4C8, ATP6V0C, DPH6, KMT5B, FAM170A, CAMK1, CDK4, FZD9, NCCRP1, TUBB, PCYT1B, TSPYL2, TSPYL6, FZD8, VAMP1,
PPIF, PRKRIP1, PPP6R1, CENPA, PKHD1L1, RNF31, MYCBP2, SYNRG, PIP5K1A, BRAF, SHH, BYSL, PPP6C, CSNK2A3, MAPK11, RAP2A, MINK1, SAV1, RGS20, RIOK3, MMP19, CDIN1, WNT3A, ZNF518B, TRIB2,
VPS11, PIP4K2A, RGS9, TSC2, CDK18, CLIP2, TRIM2, SLC25A21, UCK1, POLR1F, ELP1, CSNK1D, PPP1CB, H3C6, TUBG2, PROX1, EXOC5, TUBB2B, ATAD1, RGS13, KIF11, GRID2IP, NUP62, CRY2, BRD4,
TUBA3D, ALDH2, CTNND2, GNB2, RPS3, SMARCD3, TCF7L1, SEC31B, CDK3, UBXN7, CLOCK, LRP6, POU2F1, TIMELESS, RIOK2, PPP2R1A, EXOSC7, CEACAM3, SLC2A10, H4C4, PSTK, RPL12, PPIAL4D, MAPK1, DAAM1,
APC2, SEC24C, RIPK4, HFE, MAP3K1, SIK2, TRIM62, RREB1, POLDIP3, CRYL1, DYRK4, TNKS2, DVL3, ARF1, CUL3, UCK2, AP3B2, POLR3A, PPP6R3, SET, PIM2, ASPM, HYOU1, RGS5, PPP5C,
ARF4, ARF3, FCHSD2, TSNARE1, LSM8, LMOD2, SMO, ABHD8, PI4KA, TUBB4B, AXIN2, TATDN3, H3C14, H3C13, PPP3CC, H4C7, MAPK13, GAK, CDK2, PRKG1, PPEF2, RGP1, STX12, ELP3, CSNK2B,
STX16, MAP4K4, RGS8, FZD2, RGS18, DISP3, ARIH2, TUBB1, PLB1, MAPK9, DISP2, CDKL1, PRKACA, RGS1, TUBB6, ALDH1A2, MAPK10, FAT4, PIP5K1B, WNT9B, PRKACG, PIM3, RAB10, PIP4K2C, APC,
FCHSD1, TUBA4A, HIPK3, NKD1, DAAM2, TSSK4, DHH, DYRK2, TNIK, UCKL1, SACK1G, AREL1, SRD5A3, ADCYAP1, GLI3, JPT2, APPL1, SFPQ, LRP12, SLC25A11, TBL1X, SRPK2, RGS7, MAPK12, H4C15,
PPP2R5E, MEIS2, PPIAL4G, SWAP70, H3C4, PPP5D1P, ACO2, TSPYL5, GNL1, BMP2K, APCDD1L, ARNT, RTN3, FZD10, TUBB4A, RAP2C, H4C16, TEN1-CDK3, SPDEF, PPP3CB, JADE1, H3C8, ANKRD40, MON1B, NUAK2,
DDX42, PATL1, H3-3A, H4C5, LRIF1, DDX4, TUBB8, AP1B1, FILIP1L, H3-3B, RNASEL, YWHAZ, CSNK2A1, HIVEP2, FBXO42, RGS16, SNAPIN, AXIN1, H3C1, SLC71A2, CDK5R1, PPP2R5D, DDX3X, ADAM28, BTRC,
TCF7, AURKC, NUMB, CCDC25, PRKG2, HES6, STK38, TUBA1B, ERCC5, TCF7L2, RGS3, TUBA1C, ADAP2, RYK, AKT2, SEC23B, SRPK1, PKN3, PRKACB, ARNT2, PPM1A, H3C3, GJB7, UTP23, WNT1,
H3C15, PNO1, LATS2, ARHGAP22, GPS1, EIF3H, PER1, ZNF507, MAPK7, EIF2S2, PREP, PCYT2, TSPYL4, CSNK1E, CDON, SKP2, PGAM4, AP4B1, ZFYVE9, RGS10, LATS1, CCDC85B, TIPIN, AP3B1, PCYT1A,
JUP, BAG1, GNB4, ADAM23, COPS2, WBP11, UBR1, TUBB8B, H4C11, BMAL1, ALPK3, TUBD1, CCNH, RXRA, ALDH1A3, A1BG-AS1, LEKR1, TUBE1, ALYREF, H3C2, PPIA, PREB, TUBA3C, REV3L, MOS,
TUBA8, SRPK3, ECT2, PPP2CB, MON1A, POLR1A, FBXW11, CKS1B, H4C9, STX7, VIL1, H3C11, DVL2, SIAH1, CSNK2A2, RGS21, PKN2, GNGT2, DPYD, ID1, TSSK3, VPS16, GSK3A, TGFBRAP1, RGS17,
GNB3, H3C12, FZD1, PIP5K1C, SGK2, MTNR1B, WNT10A, VPS41, COPB1, RNF216, DYTN, VPS18, NCOA1, GRK2, H4C13, WNT9A, CREB1, MAP2K5, DIAPH1, H4C1, PIM1, TUBA3E, ALDH16A1, SEC24A, MYLK4,
EIF4E1B, PSMB5, APOL6, PPP2R5A, UBA6, QTRT2, KTI12, LTV1, CDK5, SOD1, CC2D1A, ELP2, SLC2A12, GYS2, FMNL1, RGS12, CTNNB1, AURKB, ALDH8A1, KLHDC10, NIM1K, H3C10, GNG8, RMC1, CDK16,
RAB29, NR1D1, GNL3, PASK, MAP3K14, GSK3B, STK36, ID3, VPS39, KLHDC2, AKT1, LRP5, CAMK1D, NFYB, TRIM42, C1QBP, PRKRA, NCOA3, TRIM36, SEC23A, RFXAP, VANGL2, H4C14, RGS19, TTC12,
KLHDC9, PTCHD1, ZNF337, PKN1, PPP1CA, SLC2A6, FBLN1, SEC24D, PSKH2, MAPK3, TLCD4, ORC3, PIP4K2B, PPEF1, FZD5, RANBP2, GNB5, UBA1, PIKFYVE, ZFYVE16, STK32A, AP2B1, PSMC1, PSMA5, SLC25A10,
CHEK2, PPP2R5B, H4C2, CDK17, RGS4, RABEPK, SLC2A8, WNT5B, CSNK1A1, UBR2, H4C3, TUBG1, RBBP4, FZD4, TRRAP, VANGL1, PPP3R2, TPRKB, TSPYL1, STK17B, WDR64, TUBAL3, PER2, FZD7, BANF1,
STX17, GYS1, UTP11, BMAL2, GLI1, MDN1, MAPK14, OR3A2, SOD3, GLI2, USP5, H3C7, IKBKE, ALDH1A1, SETSIP, CRY1, TUBB2A, ALDH1B1, CHKA, TSR1, NPC1, H4C6, ACVR1, MAPK8, GPM6B,
MAK16, PPIAL4F, RGS2, BCL2L13, MTNR1A, GFI1, PTCH1, DVL1, MYO3A, DCLRE1B, VRK1, TRIM3, PI4KB, HSF5, DDX6, H3-7, SFRP4, TBL1XR1, NFYA, NR1D2, KLHDC1, PPP3CA, AGGF1, H3-4, PTCHD3,
RCC2, PPP4C, TUBA1A, CHD6, RPS6KB2, STRA6, CDKL4, CDK1, SEC24B, RAB12, PIP5KL1, PTPRT, PPP2R5C, RPS6KB1, AANAT, BANF2, UBE2L3, NPAS2, CTNNBIP1, PIAS1, LEF1, AGO2, PPP1CC, PPP2R1B, ALDH9A1,
ACVRL1, FZD6, AKT3, FAM171A1, RGS11, LRP5L, CDKL2, PIK3CA, ANKLE2, DNAL1, PDCD6, H4C12, CUL1, SUFU, PPP6R2, RGS14, TNFRSF1A, WNT4, LIMK1, CDC7
